microRNA: rno-miR-130b-3p
Species: Rattus norvegicus
Database: miRDB v6.0
Method: targets predicted by MirTarget, scored from 50 to 100; a score above 80 is most likely real

Predicted targets, score 80 to 90 (81):
Btbd7 Stim2 Wdr20 Pcsk5 Plaa Nek9 Sall3 Tes Chmp3 Psd Smarcd2 Iscu Uba3 Pou3f2 Slc24a2 Tbc1d8 Rasd1 Stx6 Daam1 Memo1 Pxk Filip1 Rnf216 Ptp4a1 Rai2
Armc6 Prkaa1 Arhgap1 Tgfbr1 Acsl1 Tnrc6a Dll1 Psap Blcap Gja1 Mon2 Setd7 Mfsd6 Hs3st5 Lrp4 Mtmr10 Ldlrad4 Itpr1 Wdfy3 Slc19a2 Tdp2 Tbl1xr1 Sphk2 Kcna4 Miga2
Tmem196 Abcc5 Irf1 Atp2b2 Cd69 Socs6 Slc44a1 Pgm2l1 Fermt2 Jade1 Ythdf2 Lurap1 Ccdc126 Grb10 Bmpr2 Ankib1 Dync1li2 Kcnk15 Wnt2b Smoc2 Nol4 Lrrtm2 Btg1 Gon4l Mmgt1
Stimate Rfx7 Mdfic Pparg Ddx6 Vps29

Predicted targets, score 90 to 100 (50):
- Acsl4 (acyl-CoA synthetase long-chain family member 4)
- Arhgap12 (Rho GTPase activating protein 12)
- Atg16l1 (autophagy related 16-like 1)
- Cdk19 (cyclin-dependent kinase 19)
- Chd5 (chromodomain helicase DNA binding protein 5)
- Chst1 (carbohydrate sulfotransferase 1)
- Clcn3 (Cl-/H+ antiporter 3)
- Clip1 (CAP-GLY domain containing linker protein 1)
- Cpeb1 (cytoplasmic polyadenylation element binding protein 1)
- Csmd1 (CUB and Sushi multiple domains 1)
- Dsel (dermatan sulfate epimerase-like)
- Eda (ectodysplasin-A)
- Emx2 (empty spiracles homeobox 2)
- Enpp5 (ectonucleotide pyrophosphatase/phosphodiesterase family member 5)
- Fbxo48 (F-box protein 48)
- Fibin (fin bud initiation factor homolog)
- Fmr1 (fragile X messenger ribonucleoprotein 1)
- Gpr137c (G protein-coupled receptor 137C)
- Hprt1 (hypoxanthine phosphoribosyltransferase 1)
- Impdh1 (inosine monophosphate dehydrogenase 1)
- Kbtbd8 (kelch repeat and BTB domain containing 8)
- Kdm2a (lysine demethylase 2A)
- Laptm4a (lysosomal protein transmembrane 4 alpha)
- Ldaf1 (lipid droplet assembly factor 1)
- Lgalsl (galectin-like)
- Map3k12 (mitogen activated protein kinase kinase kinase 12)
- Mb21d2 (Mab-21 domain containing 2)
- Mid1ip1 (MID1 interacting protein 1)
- Mphosph9 (M-phase phosphoprotein 9)
- Mybl1 (MYB proto-oncogene like 1)
- Neurog1 (neurogenin 1)
- Phaf1 (phagophore assembly factor 1)
- Pik3cb (phosphatidylinositol-4,5-bisphosphate 3-kinase, catalytic subunit beta)
- Prkd3 (protein kinase D3)
- Rap2c (RAP2C, member of RAS oncogene family)
- Sfmbt1 (Scm-like with four mbt domains 1)
- Slc9a2 (solute carrier family 9 member A2)
- Snx2 (sorting nexin 2)
- Spart (spartin)
- St18 (ST18 C2H2C-type zinc finger transcription factor)
- Tfcp2l1 (transcription factor CP2-like 1)
- Ubl3 (ubiquitin-like 3)
- Ulk2 (unc-51 like autophagy activating kinase 2)
- Usp32 (ubiquitin specific peptidase 32)
- Usp8 (ubiquitin specific peptidase 8)
- Vps37a (VPS37A subunit of ESCRT-I)
- Wee1 (WEE1 G2 checkpoint kinase)
- Wnk1 (WNK lysine deficient protein kinase 1)
- Zbtb4 (zinc finger and BTB domain containing 4)
- Zfyve9 (zinc finger FYVE-type containing 9)

Transcript models since retired from RefSeq, score 80 or more (1):
- NM_001108304
